Phenotype: Elevated circulating alanine aminotransferase concentration
Species: Homo sapiens
Database: Human Phenotype Ontology gene annotations
Description: An abnormally high concentration in the circulation of alanine aminotransferase (ALT).
Identifier: HP:0031964
Synonyms: Alanine aminotransferase increased; Elevated serum alanine aminotransferase; Elevated serum ALT; Elevated serum glutamic-pyruvic transaminase
Parent terms: is a Elevated circulating hepatic transaminase concentration

Genes with this phenotype in their diseases (93):
- ADK (adenosine kinase): adenosine kinase deficiency (OMIM:614300, 6/6)
- AHCY (adenosylhomocysteinase): hypermethioninemia with deficiency of S-adenosylhomocysteine hydrolase (OMIM:613752, 1/1)
- ALDOA (aldolase, fructose-bisphosphate A): glycogen storage disease due to aldolase A deficiency (OMIM:611881, 1/1)
- APOB (apolipoprotein B): familial hypobetalipoproteinemia 1 (OMIM:615558, 3/3)
- APOE (apolipoprotein E): sea-blue histiocyte syndrome (OMIM:269600, 1/1)
- ATP6AP1 (ATPase H+ transporting accessory protein 1): immunodeficiency 47 (OMIM:300972, 1/1)
- ATP7B (ATPase copper transporting beta): Wilson disease (OMIM:277900, 16/18)
- BAAT (bile acid-CoA:amino acid N-acyltransferase): bile acid conjugation defect 1 (OMIM:619232, 3/7)
- BCAT2 (branched chain amino acid transaminase 2): hypervalinemia and hyperleucine-isoleucinemia (OMIM:618850, 1/1)
- COG7 (component of oligomeric golgi complex 7): COG7-congenital disorder of glycosylation (OMIM:608779, 1/3)
- CPT1A (carnitine palmitoyltransferase 1A): carnitine palmitoyl transferase 1A deficiency (OMIM:255120, 1/1)
- CPT2 (carnitine palmitoyltransferase 2): carnitine palmitoyl transferase II deficiency, neonatal form (OMIM:608836, 3/3)
- CYP7B1 (cytochrome P450 family 7 subfamily B member 1): Congenital bile acid synthesis defect type 3 (ORPHA:79302, frequent); congenital bile acid synthesis defect 3 (OMIM:613812, 1/1)
- DEF6 (DEF6 guanine nucleotide exchange factor): immunodeficiency 87 and autoimmunity (OMIM:619573, 1/3)
- DHDDS (dehydrodolichyl diphosphate synthase subunit): (OMIM:621567, 1/1)
- DNAJC19 (DnaJ heat shock protein family (Hsp40) member C19): 3-methylglutaconic aciduria type 5 (OMIM:610198, 8/18)
- DOCK2 (dedicator of cytokinesis 2): DOCK2 deficiency (OMIM:616433, 1/5)
- DPYS (dihydropyrimidinase): dihydropyrimidinuria (OMIM:222748, 1/1)
- EARS2 (glutamyl-tRNA synthetase 2, mitochondrial): leukoencephalopathy-thalamus and brainstem anomalies-high lactate syndrome (OMIM:614924, 1/1)
- FADD (Fas associated via death domain): FADD-related immunodeficiency (OMIM:613759, 2/2)
- GAA (alpha glucosidase): Pompe disease, late-onset (OMIM:621314, 5/5); Glycogen storage disease due to acid maltase deficiency, infantile onset (ORPHA:308552, very frequent)
- GALT (galactose-1-phosphate uridylyltransferase): classic galactosemia (OMIM:230400, 1/2)
- HADHB (hydroxyacyl-CoA dehydrogenase trifunctional multienzyme complex subunit beta): mitochondrial trifunctional protein deficiency 2 (OMIM:620300, 1/1)
- HMGCL (3-hydroxy-3-methylglutaryl-CoA lyase): 3-hydroxy-3-methylglutaric aciduria (OMIM:246450, 14/20)
- HMGCR (3-hydroxy-3-methylglutaryl-CoA reductase): muscular dystrophy, limb-girdle, autosomal recessive 28 (OMIM:620375, 3/6)
- HMGCS2 (3-hydroxy-3-methylglutaryl-CoA synthase 2): 3-hydroxy-3-methylglutaryl-CoA synthase deficiency (OMIM:605911, 1/1)
- HMOX1 (heme oxygenase 1): heme oxygenase 1 deficiency (OMIM:614034, 1/1)
- IARS1 (isoleucyl-tRNA synthetase 1): growth retardation, intellectual developmental disorder, hypotonia, and hepatopathy (OMIM:617093, 2/4)
- IFT56 (intraflagellar transport 56): biliary, renal, neurologic, and skeletal syndrome (OMIM:619534, 5/6)
- IL27RA (interleukin 27 receptor subunit alpha): Immunodeficiency 134 (Epstein-Barr virus-specific) (OMIM:621405, 1/1)
- KIF12 (kinesin family member 12): cholestasis, progressive familial intrahepatic, 8 (OMIM:619662, 3/3)
- KLF1 (KLF transcription factor 1): congenital dyserythropoietic anemia type IVb (OMIM:620969, 7/8)
- LIPA (lipase A, lysosomal acid type): lysosomal acid lipase deficiency (OMIM:278000, 5/5)
- LMNA (lamin A/C): familial partial lipodystrophy, Dunnigan type (OMIM:151660, 3/6)
- LYN (LYN proto-oncogene, Src family tyrosine kinase): autoinflammatory disease, systemic, with vasculitis (OMIM:620376, 2/2)
- LYRM4 (LYR motif containing 4): combined oxidative phosphorylation deficiency 19 (OMIM:615595, 1/2)
- MARS1 (methionyl-tRNA synthetase 1): severe early-onset pulmonary alveolar proteinosis due to MARS deficiency (OMIM:615486, 13/29)
- MPV17 (mitochondrial inner membrane protein MPV17): mitochondrial DNA depletion syndrome 6 (hepatocerebral type) (OMIM:256810, 21/24)
- MRPL3 (mitochondrial ribosomal protein L3): combined oxidative phosphorylation defect type 9 (OMIM:614582, 4/5)
- MRPL44 (mitochondrial ribosomal protein L44): infantile hypertrophic cardiomyopathy due to MRPL44 deficiency (OMIM:615395, 1/2)
- MRPS2 (mitochondrial ribosomal protein S2): combined oxidative phosphorylation deficiency 36 (OMIM:617950, 1/2)
- MYO5B (myosin VB): cholestasis, progressive familial intrahepatic, 10 (OMIM:619868, 4/5)
- NEK8 (NIMA related kinase 8): Renal-hepatic-pancreatic dysplasia (ORPHA:294415, frequent)
- NFS1 (NFS1 cysteine desulfurase): combined oxidative phosphorylation deficiency 52 (OMIM:619386, 3/3)
- NPHP3 (nephrocystin 3): Renal-hepatic-pancreatic dysplasia (ORPHA:294415, frequent)
- NR1H4 (nuclear receptor subfamily 1 group H member 4): cholestasis, progressive familial intrahepatic, 5 (OMIM:617049, 4/4)
- NSMCE2 (NSE2 SUMO ligase component of SMC5/6 complex): Seckel syndrome 10 (OMIM:617253)
- OCRL (OCRL inositol polyphosphate-5-phosphatase): Dent disease type 2 (OMIM:300555, 2/5)
- OTC (ornithine transcarbamylase): ornithine carbamoyltransferase deficiency (OMIM:311250, 38/52)
- PACSIN3 (protein kinase C and casein kinase substrate in neurons 3): congenital myopathy 27 (OMIM:621343, 2/3)
- PCK1 (phosphoenolpyruvate carboxykinase 1): phosphoenolpyruvate carboxykinase deficiency, cytosolic (OMIM:261680, 1/1); Phosphoenolpyruvate carboxykinase deficiency (ORPHA:2880, frequent)
- PCK2 (phosphoenolpyruvate carboxykinase 2, mitochondrial): Phosphoenolpyruvate carboxykinase deficiency (ORPHA:2880, frequent)
- PEX1 (peroxisomal biogenesis factor 1): peroxisome biogenesis disorder 1A (Zellweger) (OMIM:214100, 2/2)
- PEX14 (peroxisomal biogenesis factor 14): peroxisome biogenesis disorder 13A (Zellweger) (OMIM:614887, 1/1)
- PEX2 (peroxisomal biogenesis factor 2): peroxisome biogenesis disorder 5A (Zellweger) (OMIM:614866, 2/4)
- PGM1 (phosphoglucomutase 1): PGM1-congenital disorder of glycosylation (OMIM:614921, 11/11)
- PIGL (phosphatidylinositol glycan anchor biosynthesis class L): CHIME syndrome (OMIM:280000, 1/2)
- PKHD1 (PKHD1 ciliary IPT domain containing fibrocystin/polyductin): Caroli disease (ORPHA:53035, occasional)
- POLD1 (DNA polymerase delta 1, catalytic subunit): mandibular hypoplasia-deafness-progeroid syndrome (OMIM:615381, 3/4)
- POLG2 (DNA polymerase gamma 2, accessory subunit): mitochondrial DNA depletion syndrome 16 (hepatic type) (OMIM:618528, 1/1)
- PRKCD (protein kinase C delta): autoimmune lymphoproliferative syndrome, type III caused by mutation in PRKCD (OMIM:615559, 1/1)
- PSKH1 (protein serine kinase H1): cholestasis, progressive familial intrahepatic, 13 (OMIM:620962, 1/1)
- PSMB9 (proteasome 20S subunit beta 9): proteasome-associated autoinflammatory syndrome 6 (OMIM:620796, 3/3)
- RC3H1 (ring finger and CCCH-type domains 1): hemophagocytic lymphohistiocytosis, familial, 6 (OMIM:618998, 1/1)
- RRAGC (Ras related GTP binding C): Long-Olsen-Distelmaier syndrome (OMIM:620609, 4/4)
- RRM1 (ribonucleotide reductase catalytic subunit M1): progressive external ophthalmoplegia with mitochondrial dna deletions, autosomal recessive 6 (OMIM:620647, 1/5)
- SC5D (sterol-C5-desaturase): lathosterolosis (OMIM:607330, 1/1)
- SCO1 (synthesis of cytochrome C oxidase 1): mitochondrial complex IV deficiency, nuclear type 4 (OMIM:619048, 1/1)
- SEMA7A (semaphorin 7A (JohnMiltonHagen blood group)): cholestasis, progressive familial intrahepatic, 11 (OMIM:619874, 1/1)
- SLC22A5 (solute carrier family 22 member 5): systemic primary carnitine deficiency disease (OMIM:212140, 1/5)
- SLC25A13 (solute carrier family 25 member 13): neonatal intrahepatic cholestasis due to citrin deficiency (OMIM:605814, 3/3); citrullinemia, type II, adult-onset (OMIM:603471, 17/19)
- SLC2A2 (solute carrier family 2 member 2): glycogen storage disease due to GLUT2 deficiency (OMIM:227810, 2/3); Fanconi-Bickel syndrome (ORPHA:2088, occasional)
- SLC37A4 (solute carrier family 37 member 4): congenital disorder of glycosylation, type IIw (OMIM:619525, 2/2)
- SLC51B (SLC51 subunit beta): bile acid malabsorption, primary, 2 (OMIM:619481, 2/2)
- SMPD1 (sphingomyelin phosphodiesterase 1): Niemann-Pick disease type A (OMIM:257200, 10/10)
- STAT2 (signal transducer and activator of transcription 2): primary immunodeficiency with post-measles-mumps-rubella vaccine viral infection (OMIM:616636, 1/2)
- SUCLG1 (succinate-CoA ligase GDP/ADP-forming subunit alpha): mitochondrial DNA depletion syndrome 9 (OMIM:245400, 1/1)
- TANGO2 (transport and golgi organization 2 homolog): recurrent metabolic encephalomyopathic crises-rhabdomyolysis-cardiac arrhythmia-intellectual disability syndrome (OMIM:616878, 6/6)
- TKFC (triokinase and FMN cyclase): triokinase and FMN cyclase deficiency syndrome (OMIM:618805, 1/4)
- TMEM165 (transmembrane protein 165): TMEM165-congenital disorder of glycosylation (OMIM:614727, 3/4)
- TRMT10C (tRNA methyltransferase 10C, mitochondrial RNase P subunit): combined oxidative phosphorylation defect type 30 (OMIM:616974, 2/2)
- TRMU (tRNA mitochondrial 2-thiouridylase): acute infantile liver failure due to synthesis defect of mtDNA-encoded proteins (OMIM:613070, 12/12)
- TWNK (twinkle mtDNA helicase): mitochondrial DNA depletion syndrome 7 (hepatocerebral type) (OMIM:271245, 1/2)
- UBR1 (ubiquitin protein ligase E3 component n-recognin 1): Johanson-Blizzard syndrome (OMIM:243800, 1/1)
- UQCRB (ubiquinol-cytochrome c reductase binding protein): mitochondrial complex III deficiency nuclear type 3 (OMIM:615158, 1/1)
- USP53 (ubiquitin specific peptidase 53): cholestasis, progressive familial intrahepatic, 7, with or without hearing loss (OMIM:619658, 3/3)
- VMA12 (vacuolar ATPase assembly factor VMA12): TMEM199-CDG (OMIM:616829, 7/7)
- VPS13A (vacuolar protein sorting 13 homolog A): Choreoacanthocytosis (ORPHA:2388, very rare)
- VPS33B (VPS33B late endosome and lysosome associated): Progressive Familial Intrahepatic Cholestasis 12 (OMIM:620010, 2/3)
- VPS50 (VPS50 subunit of EARP/GARPII complex): neurodevelopmental disorder with microcephaly, seizures, and neonatal cholestasis (OMIM:619685, 2/2)
- WDR83OS (WD repeat domain 83 opposite strand): neurodevelopmental disorder with variable familial hypercholanemia (OMIM:621016, 4/13)
- WRN (WRN RecQ like helicase): Werner syndrome (OMIM:277700, 1/1)
- XK (X-linked Kx blood group antigen, Kell and VPS13A binding protein): XK-related neurodegenerative disease (OMIM:300842, 5/15)
